gingiva epithelium
Mus musculus, Alliance of Genome Resources curated wild-type expression

Identifier: EMAPA:35966
Parent terms: is a jaw epithelium; part of gingiva
Child terms with annotated genes: lower jaw gingiva epithelium (5)
Aspect: anatomical structure

Genes expressed here (1):
- Vcan (versican): (TS28, immunohistochemistry) PMID:31034318

Further genes annotated to more specific terms (5):
Pcna, Cdh1, Loricrin, Casp3, Ocln
